Atrophy/Degeneration affecting the brainstem
Homo sapiens, Enrichr library DisGeNET

Set type: genes associated with a disease
Resource: https://www.disgenet.org

Genes (17):
- ATXN1 (ataxin 1)
- ATXN2 (ataxin 2)
- ATXN3 (ataxin 3)
- CACNA1A (calcium voltage-gated channel subunit alpha1 A)
- COG5 (component of oligomeric golgi complex 5)
- DNAJC3 (DnaJ heat shock protein family (Hsp40) member C3)
- FA2H (fatty acid 2-hydroxylase)
- FARS2 (phenylalanyl-tRNA synthetase 2, mitochondrial)
- KIF1A (kinesin family member 1A)
- LY6E (lymphocyte antigen 6 family member E)
- MCOLN1 (mucolipin TRP cation channel 1)
- RARS2 (arginyl-tRNA synthetase 2, mitochondrial)
- SPTAN1 (spectrin alpha, non-erythrocytic 1)
- TBCD (tubulin folding cofactor D)
- TBP (TATA-box binding protein)
- TWNK (twinkle mtDNA helicase)
- ZNHIT3 (zinc finger HIT-type containing 3)
